Organism: Mus musculus
Source: MSigDB 2026.2.Mm, Mammalian Phenotype Ontology

Members (10):
Casp3 Dmp1 Gsta4 Il6st Khdrbs1 Mzf1 Nlk Pparg Procr Ten1

Gene set: MP_ABNORMAL_BONE_MARROW_DEVELOPMENT
anomaly in the formation of the soft, pulpy tissue filling the medullary cavities of bones
Exact source: MP:0000168
